# spindle position orientation defective early emb

Organism: Caenorhabditis elegans
Source: WormBase phenotype annotations

Early embryos exhibit defects in the placement or the alignment of the array of microtubules and associated molecules that form between opposite poles of a eukaryotic cell during mitosis or meiosis.

Genes whose perturbation gives this phenotype (40):
- tpxl-1 (TPX2 domain-containing protein): (RNAi) WBPaper00049760
- nmy-2 (Myosin-11): (RNAi) WBPaper00004811
- gpb-1 (Guanine nucleotide-binding protein subunit beta-1;WD_REPEATS_REGION domain-containing protein): (RNAi) WBPaper00024200
- goa-1 (Guanine nucleotide-binding protein G(o) subunit alpha): (RNAi) WBPaper00024200
- dnc-1 (Dynactin subunit 1;Dynein associated protein domain-containing protein): (RNAi) WBPaper00024200
- saps-1 (Serine/threonine-protein phosphatase 6 regulatory subunit): (RNAi) WBPaper00049760
- F35A5.8 (BAR domain-containing protein;SH3 domain-containing GRB2-like protein B1): (RNAi) WBPaper00024200
- perm-1 (Epimerase domain-containing protein): (RNAi) WBPaper00049760
- nud-1 (Nuclear migration protein nudC): (RNAi) WBPaper00024200
- unc-73 (CRAL-TRIO domain-containing protein;DH domain-containing protein;Rho guanine nucleotide exchange factor 26;Triple functional domain protein): (RNAi) WBPaper00024200
- klc-1 (Kinesin light chain): (RNAi) WBPaper00024200
- klc-2 (Kinesin light chain): (RNAi) WBPaper00024200
- lis-1 (Lissencephaly-1 homolog): (RNAi) WBPaper00024358
- eat-3 (Dynamin-like GTPase OPA1, mitochondrial): (RNAi) WBPaper00024200
- K07C11.12 (ncRNA): (RNAi) WBPaper00049760
- air-2 (Aurora/IPL1-related protein kinase 2): (RNAi) WBPaper00024200
- cdk-4 (Cyclin-dependent kinase 4 homolog): (RNAi) WBPaper00024200
- dnc-2 (putative dynactin subunit 2): (RNAi) WBPaper00024200
- arx-1 (Actin-related protein 3): (RNAi) WBPaper00024200
- mlc-4 (Myosin regulatory light chain): (RNAi) WBPaper00024200
- rga-8 (Rho-GAP domain-containing protein): (RNAi) WBPaper00024200
- tbb-2 (Tubulin beta-2 chain): (RNAi) WBPaper00038375
- lin-5 (Spindle apparatus protein lin-5): (RNAi) WBPaper00003888
- rsa-1 (Serine/threonine-protein phosphatase 2A regulatory subunit rsa-1): (allele) WBPaper00041923
- air-1 (Aurora kinase): (RNAi) WBPaper00049760
- par-1 (Serine/threonine-protein kinase par-1): (RNAi) WBPaper00005199; (RNAi) WBPaper00030923
- cap-2 (F-actin-capping protein subunit beta): (RNAi) WBPaper00024200
- par-2 (RING-type domain-containing protein): (RNAi) WBPaper00005199
- AH10.10 (ncRNA): (RNAi) WBPaper00005199
- F58B6.11 (uncharacterized protein): (RNAi) WBPaper00005199
- bub-3 (Mitotic checkpoint protein bub-3): (RNAi) WBPaper00024200
- par-6 (Partitioning defective protein 6): (RNAi) WBPaper00004402; (RNAi) WBPaper00004811
- enpl-1 (Endoplasmin homolog): (RNAi) WBPaper00024200
- chp-1 (Cysteine and histidine-rich domain-containing protein 1): (RNAi) WBPaper00004402; (RNAi) WBPaper00004811
- ooc-5 (Torsin-like protein): (RNAi) WBPaper00024200
- zyg-9 (Zygote defective protein 9): (RNAi) WBPaper00024200; (RNAi) WBPaper00038375
- C33D9.13 (uncharacterized protein): (RNAi) WBPaper00024200
- paa-1 (putative serine/threonine-protein phosphatase PP2A regulatory subunit): (RNAi) WBPaper00024200
- cdc-42 (Cell division control protein 42 homolog): (RNAi) WBPaper00024200
- K07C11.11 (ncRNA): (RNAi) WBPaper00049760

Further genes annotated to more specific terms (100):
- hel-1 (Spliceosome RNA helicase DDX39B homolog)
- csn-6 (COP9 signalosome complex subunit 6)
- ubxn-2 (SEP domain-containing protein;UBX domain-containing protein;UBX domain-containing protein 2)
- fzy-1 (WD repeat-containing protein fzy-1)
- par-3 (PDZ domain-containing protein;Partitioning defective protein 3)
- cin-4 (DNA topoisomerase-like protein cin-4)
- spd-3 (Spindle defective protein 3)
- csnk-1 (Casein kinase I gamma)
- par-5 (14-3-3 domain-containing protein;14-3-3-like protein 1)
- skp-1 (mammalian SKIP (Ski interacting protein) homolog)
- dli-1 (Dynein light intermediate chain)
- ppfr-1 (Serine/threonine-protein phosphatase 4 regulatory subunit 1)
- rfc-3 (Replication factor C subunit 3)
- mom-4 (Mitogen-activated protein kinase kinase kinase mom-4)
- ect-2 (Protein ECT2)
- gpr-1 (G-protein regulator 1)
- lrr-1 (PIF1/LRR1 pleckstrin homology domain-containing protein)
- zen-4 (Kinesin-like protein)
- atad-3 (ATPase family AAA domain-containing protein 3)
- zyg-8 (Serine/threonine-protein kinase zyg-8)
- ddx-23 (putative ATP-dependent RNA helicase DDX23)
- F54E7.9 (N-terminal methionine N(alpha)-acetyltransferase NatE)
- let-99 (Protein let-99)
- puf-3 (PUM-HD domain-containing protein)
- tba-2 (Tubulin alpha-2 chain)
- mex-6 (Zinc finger protein mex-6)
- spd-5 (Spindle-defective protein 5)
- rho-1 (Ras-like GTP-binding protein rhoA)
- rfl-1 (NEDD8-activating enzyme E1 catalytic subunit)
- R06B9.7
- pri-2 (DNA primase large subunit)
- aos-1 (SUMO-activating enzyme subunit aos-1)
- mig-14 (Protein wntless homolog)
- tgs-1 (Trimethylguanosine synthase)
- eftu-2 (Tr-type G domain-containing protein)
- wdr-20 (WD repeat-containing protein 20 homolog;WD_REPEATS_REGION domain-containing protein)
- lat-1 (Latrophilin-like protein 1)
- tbg-1 (Tubulin gamma chain)
- zyg-11 (Early embryogenesis protein zyg-11)
- skr-1 (Skp1-related protein)
- mom-1 (Protein-serine O-palmitoleoyltransferase porcupine)
- ekl-1 (Tudor domain-containing protein)
- gpr-2 (G-protein regulator 2)
- csn-3 (COP9 signalosome complex subunit 3)
- ran-1 (GTP-binding nuclear protein ran-1)
- rpt-6 (26S proteasome regulatory subunit 8)
- mes-1 (Protein mes-1)
- skr-2 (Skp1-related protein)
- mel-28 (Protein mel-28)
- spn-4 (RRM domain-containing protein)
- hmp-2 (Armadillo/beta-catenin-like repeat protein;Beta-catenin-like protein hmp-2)
- csn-1 (COP9 signalosome complex subunit 1)
- csn-5 (COP9 signalosome complex subunit 5)
- Y95B8A.21
- knl-2 (Kinetochore null protein 2)
- cdl-1 (Histone RNA hairpin-binding protein)
- tba-1 (Tubulin alpha chain)
- use-1 (Vesicle transport protein USE1)
- ZK1127.5 (putative RNA 3'-terminal phosphate cyclase-like protein)
- par-4 (Serine/threonine-protein kinase par-4)
- ZK858.5 (TM2 domain-containing protein ZK858.5)
- ooc-3 (Chloride channel CLIC-like protein 1)
- klp-18 (Kinesin motor domain-containing protein)
- pfd-6 (putative prefoldin subunit 6)
- mig-5 (Segment polarity protein dishevelled homolog mig-5)
- taf-5 (Transcription initiation factor TFIID subunit 5)
- mom-5 (Protein mom-5)
- gpa-16 (Guanine nucleotide-binding protein alpha-16 subunit)
- dyrb-1 (Dynein light chain roadblock)
- cyk-4 (Rac GTPase-activating protein 1)
- top-2 (DNA topoisomerase 2 top-2)
- wrm-1 (Armadillo repeat-containing protein wrm-1)
- T04A8.7 (1,4-alpha-glucan branching enzyme)
- syf-1 (Pre-mRNA-splicing factor SYF1)
- rpn-9 (26S proteasome non-ATPase regulatory subunit 13)
- tat-5 (Phospholipid-transporting ATPase;putative phospholipid-transporting ATPase tat-5)
- csn-2 (COP9 signalosome complex subunit 2)
- ruvb-2 (RuvB-like 2)
- rab-18 (Ras-related protein Rab-18)
- mbk-2 (Dual specificity tyrosine-phosphorylation-regulated kinase mbk-2)
- ify-1 (Securin-like protein)
- cyp-31A2 (CYtochrome P450 family)
- kbp-4 (KNL (kinetochore null) Binding Protein)
- mel-26 (Protein maternal effect lethal 26;Protein roadkill)
- pid-3 (Protein pid-3)
- cye-1 (G1/S-specific cyclin-E)
- smc-4 (Structural maintenance of chromosomes protein 4)
- cyb-3 (G2/mitotic-specific cyclin-B3)
- ubc-12 (NEDD8-conjugating enzyme ubc-12)
- ran-3 (Regulator of chromosome condensation)
- pas-3 (Proteasome subunit alpha type-4)
- mom-2 (Protein mom-2)
- gsk-3 (Glycogen synthase kinase-3)
- csn-4 (COP9 signalosome complex subunit 4)
- sart-3 (Spliceosome associated factor 3, U4/U6 recycling protein)
- dcn-1 (Defective in cullin neddylation protein 1)
- mat-1 (Cell division cycle protein 27 homolog)
- npp-1 (Nucleoporin Nup54 alpha-helical domain-containing protein)
- him-10 (Kinetochore protein Nuf2 homolog)
- dyn-1 (Dynamin)

Identifier: WBPhenotype:0000761
Parent terms: is a mitotic spindle defective early emb
Child terms with annotated genes: spindle orientation defective early emb (79); spindle position defective early emb (62)
